Organism: Mus musculus
Source: SMPDB, Enrichment Map gene sets
Note: members projected from human orthologs

Genes (36):
- Aco1 (aconitase 1)
- Aco2 (aconitase 2, mitochondrial)
- Aldob (aldolase B, fructose-bisphosphate)
- Cs (citrate synthase)
- Dld (dihydrolipoamide dehydrogenase)
- Dlst (dihydrolipoamide S-succinyltransferase)
- Eno1b (enolase 1B, retrotransposed)
- Fh1 (fumarate hydratase 1)
- G6pdx (glucose-6-phosphate dehydrogenase X-linked)
- Glud1 (glutamate dehydrogenase 1)
- Gpi1 (glucose-6-phosphate isomerase 1)
- Idh1 (isocitrate dehydrogenase 1 (NADP+), soluble)
- Idh3a (isocitrate dehydrogenase 3 (NAD+) alpha)
- Idh3b (isocitrate dehydrogenase 3 (NAD+) beta)
- Idh3g (isocitrate dehydrogenase 3 (NAD+), gamma)
- Mdh1 (malate dehydrogenase 1, NAD (soluble))
- Mpc1 (mitochondrial pyruvate carrier 1)
- Ogdh (oxoglutarate (alpha-ketoglutarate) dehydrogenase (lipoamide))
- Pcx (pyruvate carboxylase)
- Pdha1 (pyruvate dehydrogenase E1 alpha 1)
- Pdhb (pyruvate dehydrogenase (lipoamide) beta)
- Pdhx (pyruvate dehydrogenase complex, component X)
- Pfkl (phosphofructokinase, liver, B-type)
- Pgam2 (phosphoglycerate mutase 2)
- Pgk1 (phosphoglycerate kinase 1)
- Pgls (6-phosphogluconolactonase)
- Pkm (pyruvate kinase, muscle)
- Rpia (ribose 5-phosphate isomerase A)
- Sdhb (succinate dehydrogenase complex, subunit B, iron sulfur (Ip))
- Sdhc (succinate dehydrogenase complex, subunit C, integral membrane protein)
- Slc16a1 (solute carrier family 16 (monocarboxylic acid transporters), member 1)
- Slc1a5 (solute carrier family 1 (neutral amino acid transporter), member 5)
- Slc2a2 (solute carrier family 2 (facilitated glucose transporter), member 2)
- Suclg1 (succinate-CoA ligase, GDP-forming, alpha subunit)
- Suclg2 (succinate-Coenzyme A ligase, GDP-forming, beta subunit)
- Tkt (transketolase)

Pathway: Warburg Effect
Identifier: SMP0087270
